zymosterol metabolic process
Candida albicans SC5314, Gene Ontology annotations

The chemical reactions and pathways involving zymosterol, (5alpha-cholesta-8,24-dien-3beta-ol).

Identifier: GO:0036196
Parent terms: is a sterol metabolic process; is a secondary alcohol metabolic process
Aspect: biological process
Evidence codes: IDA direct assay

Genes annotated directly (1):
- ERG6 (sterol 24-C-methyltransferase): acts upstream of or within, IDA PMID:37005772
